Organism: Xenopus laevis
Source: Alliance of Genome Resources disease annotations
Evidence codes: IEA electronic annotation

Associated genes (2):
- apob.S (apolipoprotein B S homeolog): implicated via orthology, IEA based on APOB (Hsa)
- apob.L (apolipoprotein B L homeolog): implicated via orthology, IEA based on APOB (Hsa)

Disease: familial hypobetalipoproteinemia 1
A hypobetalipoproteinemia that has material basis in mutation in the APOB gene on chromosome 2p24.
Identifier: DOID:0111062
Synonyms: Abetalipoproteinemia, Normotriglyceridemic, Steinbert Type; Acanthocytosis with Hypobetalipoproteinemia; Apolipoprotein B Deficiencies; Apolipoprotein B Deficiency; Apolipoprotein B Deficiency Disease; Familial Hypobetalipoproteinemia, Apolipoprotein B
Parent terms: is a hypobetalipoproteinemia
